Organism: Homo sapiens
Source: ChEA3 tissue library, endocrine glands
Content: genes co-expressed with the factor in samples of this tissue

Co-expressed genes (300):
KLRG1, ZNF492, RP11-280O24.3, MYT1L, RP11-69M1.3, NUCLEOLINP1, HNRNPA1P40, DUXAP7, UTS2B, CHRM2, TACR2, TBPL2, RP11-560G2.2, DCC, ZNF584, CXorf38, CTD-2301A4.1, KCNC2, ADGRG4, RP11-522B15.6, CYP4F22, ELOCP33, MTX1, GCC1, RP11-606M12.1,
RP11-745A24.2, LYSET, RP11-254B13.4, ALDH8A1, MSANTD1, GOLGA6L22, SCHIP1, GFRAL, GGTA1P, ZNF321P, ZDHHC12, DNASE1L3, RP11-382D8.5, PPP1R14A, RP11-209A2.1, SCML4, FAM174C, C4BPA, TUBBP1, TNIP3, CACNA1F, CHEK2, MTCO1P14, VMAC, CTC-512J14.7,
GPR12, CA14, DHRS7B, SRRD, DAMA-236L13.20, ZNF90P1, MICOS13, ZNF215, CACNA1G, GADD45G, TLR6, ACTG1P17, NDUFA8, CCDC157, B9D1, RP11-124D2.7, RP11-503N18.5, GRIA3, SLC38A9, CHL1, MYB, TBC1D27P, MRPL14, ENTREP3, HSD17B2,
PIGW, RNASEH2C, STAC2, KIAA2012, SLC23A3, RP11-386I23.1, TRPM8, RP11-404O13.4, CD180, RP11-353H3.1, MRPS9, RP11-475C16.1, MRPL24, HFE, DADB-127H9.10, SLC61A1, USP38, SYT9, CTD-2545G14.7, TFIP11, ZNF660, WASH2P, ATP1B4, LYRM7, P4HA3,
RP11-465B22.3, TMEM156, RP3-370M22.8, CTD-2184D3.1, RTL8C, CD2BP2, MYOZ3, RIMKLA, PHKG2, ANKUB1, ZNF18, ZNF425, ZNF573, WASL, FAM216A, CACNB4, OAS1, RPSAP15, DHX29, EIF4E2, BEND2, SPC24, ARMC10, SAMD15, ASB18,
DCAKD, ICA1L, MRE11, OSBPL6, CCDC167, CFAP97D1, TMPRSS3, ZNF169, DECR2, AC006386.1, AC012005.1, GADL1, POLR2D, NALF1, COMMD3, B3GNT4, MTRNR2L7, CORO7, PRR19, HAUS8, CSNK2B, NPAS3, RP11-10O17.1, RASL10B, TMEM67,
SSR2, DLEU1, OSTC, ZNF404, DPY19L2P2, WDR89, RPL29P19, DGUOK, NDN, ZNF684, PITPNA, METTL8, CTD-2062F14.2, ARMH4, ACSS2, GPALPP1, TNFRSF17, RP11-15G8.1, RP11-134G8.6, AURKAIP1, RP11-270M14.1, SLC30A10, POU5F1, SEC14L3, IAPP,
ANKRD62, BCL2L15, AC073065.3, KLF4, WDR54, SPRYD7, FDPSP8, HDHD5, PLEK2, NFKB1, EFCAB12, TMIGD2, NDUFAF3, GPR173, SYT17, RP11-425L10.1, NSUN5P2, RRM2, CHCHD3, MTCO2P12, HDAC4, OPRK1, AC010886.2, IL1RAP, ZNF396,
AMPD3, NUDT6, RPLP0P2, PAG1, FAM180A, GID4, DNAJC24, MIS12, RP1-283E3.4, ZNF551, NGEF, FXN, PSMA1, ZNF7, COMMD3-BMI1, TRIM34, NOS1, ARSB, ZNF774, HMGB1P39, COL21A1, CA5A, SIGLEC11, SNRPA1, ST3GAL2,
RALBP1, ZNF493, RP5-994D16.11, FAM204A, CTD-2026D20.3, NKAPD1, RPL13P12, ZNF780A, RNF125, CYP20A1, SLC25A33, FLAD1, HYLS1, C4BPB, CENPV, NAALADL2, KRT18P59, FABP2, DNAJC7, PPP2R1B, POLN, NOM1, TP53I13, CTD-3035D6.1, WDR62,
RFX2, TXN2, SMC5, HPSE, OR1AB1P, PHF20, HSPD1P6, TEDDM1, HSD3B7, RPL13P2, SELENOH, MTCYBP18, PROSER3, NKIRAS2, UFD1, STAG1, SYTL4, SPRYD4, TJAP1, POLR2L, NWD1, ATP7A, RP11-352E6.2, TFR2, CLDN12,
SRD5A1, BCAR3, RPSAP75, C10orf143, CPT1C, RPS6KB1, RP11-848P1.9, ROCK1P1, SF3B6, STMND1, SYDE2, MOV10L1, SARDH, RPL23AP82, CTSW, ZNF707, PLEKHG2, DDX11, TMEM154, GNRHR2, CCDC117, GNG5, TBCCD1, WDR73, ERI3

Transcription factor: GMEB1 (glucocorticoid modulatory element binding protein 1)
